# decreased follicular dendritic cell number

Organism: Mus musculus (genes given as human orthologs)
Source: Harmonizome dataset MPO Gene-Phenotype Associations
Set type: phenotype
Association: gene-phenotype associations from phenotyping studies of knockout mice
Measurement: association by various assays depending on phenotype

reduced number of cells with extensive dendritic processes found in the B cell areas (primary follicles and germinal centers) of lymphoid tissue; follicular dendritic cells have Fc receptors and C3b receptors, and hold antigen in the form of immune complexes on their surfaces for long periods and can present antigen to B cells during an immune response (Mammalian Phenotype Ontology, MP_0008200)

Genes (10):
CXCL13, CXCR5, DOCK8, IGHM, LTB, LTBR, MAP3K14, PCSK1, TNF, TNFRSF1A

Link: http://www.informatics.jax.org/searches/Phat.cgi?id=MP:0008200
